PWT-33587
Homo sapiens, DGIdb

Targets (9):
- PIK3R2 (phosphoinositide-3-kinase regulatory subunit 2): inhibitor; ChEMBL
- PIK3R3 (phosphoinositide-3-kinase regulatory subunit 3): inhibitor; ChEMBL
- PIK3R5 (phosphoinositide-3-kinase regulatory subunit 5): inhibitor; ChEMBL
- MTOR (mechanistic target of rapamycin kinase): inhibitor; ChEMBL
- PIK3R1 (phosphoinositide-3-kinase regulatory subunit 1): inhibitor; ChEMBL
- PIK3CB (phosphatidylinositol-4,5-bisphosphate 3-kinase catalytic subunit beta): inhibitor; ChEMBL
- PIK3CG (phosphatidylinositol-4,5-bisphosphate 3-kinase catalytic subunit gamma): inhibitor; ChEMBL
- PIK3CD (phosphatidylinositol-4,5-bisphosphate 3-kinase catalytic subunit delta): inhibitor; ChEMBL
- PIK3CA (phosphatidylinositol-4,5-bisphosphate 3-kinase catalytic subunit alpha): inhibitor; ChEMBL
